Organism: Rattus norvegicus
Source: Alliance of Genome Resources disease annotations
Evidence codes: IEP expression pattern

Associated genes (5):
- Ifng (interferon gamma): marker, IEP PMID:16544114
- Il1b (interleukin 1 beta): marker, IEP PMID:16544114
- Tnf (tumor necrosis factor): marker, IEP PMID:16544114
- Fas (Fas cell surface death receptor): marker, IEP PMID:19039600
- Slpi (secretory leukocyte peptidase inhibitor): marker, IEP PMID:18274645

Disease: endophthalmitis
A globe disease that is characterized by inflammation of the inside of the eye.
Identifier: DOID:4692
Synonyms: endophthalmitides; infectious endophthalmitis; ophthalmia; ophthalmias
Parent terms: is a globe disease; is a Eye Infections
